Gene set: usher
Species: Homo sapiens
Database: Harmonizome dataset GeneRIF Biological Term Annotations
Set type: biological term
Association: gene-biological term associations from literature-supported statements describing functions of genes
Measurement: association by literature curation

Genes (23):
- ABCA4 (ATP binding cassette subfamily A member 4)
- ADGRV1 (adhesion G protein-coupled receptor V1)
- CDH23 (cadherin related 23)
- CEP250 (centrosomal protein 250)
- CHM (CHM Rab escort protein)
- CLRN1 (clarin 1)
- CNGB3 (cyclic nucleotide gated channel subunit beta 3)
- GJB2 (gap junction protein beta 2)
- MAGI2 (membrane associated guanylate kinase, WW and PDZ domain containing 2)
- MPP1 (MAGUK p55 scaffold protein 1)
- MYO7A (myosin VIIA)
- NMNAT1 (nicotinamide nucleotide adenylyltransferase 1)
- PCARE (photoreceptor cilium actin regulator)
- PCDH15 (protocadherin related 15)
- PDE6B (phosphodiesterase 6B)
- PDZD7 (PDZ domain containing 7)
- PEX6 (peroxisomal biogenesis factor 6)
- RP1 (RP1 axonemal microtubule associated)
- USH1C (USH1 protein network component harmonin)
- USH1G (USH1 protein network component sans)
- USH1K (Usher syndrome 1K (autosomal recessive))
- USH2A (usherin)
- WHRN (whirlin)
